Organism: Homo sapiens
Source: Harmonizome dataset Pathway Commons Protein-Protein Interactions
Set type: interacting protein
Association: protein-protein associations from low-throughput or high-throughput protein-protein interaction data
Measurement: association by data aggregation

Genes (35):
BRSK1 STK11 HSPA1B SIK3 SIK1 MARK4 FKBP5 PRKAA2 MAP3K7 BRSK2 PRKAG2 PRKAG1 SIK2 CAB39L CDC37 PRKACA TRAF6 USP11 SMARCC1 PRKAB1 KIF23 SMARCA4 MARK2 PRKAB2 NEB
XIAP STRADA PRKAA1 CAB39 PRKAG3 LIMS1 GRB2 RPAP3 HSP90AA1 ELAVL1

Set: STRADB
STE20-related kinase adaptor beta. This gene encodes a protein that belongs to the serine/threonine protein kinase STE20 subfamily. One of the active site residues in the protein kinase domain of this protein is altered, and it is thus a pseudokinase. This protein is a component of a complex involved in the activation of serine/threonine kinase 11, a master kinase that regulates cell polarity and energy-generating metabolism. This complex regulates the relocation of this kinase from the nucleus to the cytoplasm, and it is essential for G1 cell cycle arrest mediated by this kinase. The protein encoded by this gene can also interact with the X chromosome-linked inhibitor of apoptosis protein, and this interaction enhances the anti-apoptotic activity of this protein via the JNK1 signal transduction pathway. Two pseudogenes, located on chromosomes 1 and 7, have been found for this gene. Alternatively spliced transcript variants encoding different isoforms have been found for this gene. [provided by RefSeq, May 2011] (NCBI Entrez Gene Database, 55437)
Link: http://www.ncbi.nlm.nih.gov/gene/55437
